Gene list: TG(22:2(13Z,16Z)/18:1(11Z)/22:5(7Z,10Z,13Z,16Z,19Z))
Species: Homo sapiens
Database: Harmonizome dataset HMDB Metabolites of Enzymes
Link: http://www.hmdb.ca/metabolites/HMDB54438
Set type: metabolite
Association: protein-metabolite associations by manual literature curation
Measurement: association by literature curation

Genes (34):
APOA1, APOA4, APOA5, APOB, APOC3, APOE, CD36, CEL, CES1, CETP, CPT1A, CPT1B, CPT2, DGAT1, DGAT2, LIPA, LIPC, LIPE, LIPF, LIPG, LPL, MGLL, MOGAT1, MOGAT2, MOGAT3,
MTTP, P4HB, PLB1, PNLIP, PNLIPRP1, PNLIPRP2, PNPLA3, PNPLA4, SLC27A1
